InterPro Predicted Protein Domain Annotations
Organism: Homo sapiens
Source: Harmonizome
Protein domains predicted for gene products based on sequence similarity to known domain signatures

## NUDIX hydrolase
Genes: NUDT1, NUDT18, NUDT5

## C5a1/C5a2 anaphylatoxin chemotactic receptor
Genes: C5AR1, C5AR2

## Up-frameshift suppressor 2
Genes: UPF2

## Protein of unknown function DUF812
Genes: CCDC22

## EB2, vertebrate
Genes: MAPRE2

## Notch
Genes: NOTCH1, NOTCH2, NOTCH3, NOTCH4

## LCCL domain
Genes: COCH, CRISPLD1, CRISPLD2, DCBLD1, DCBLD2, VIT

## Orexin receptor 1
Genes: HCRTR1

## Semaphorin 6C
Genes: SEMA6C

## Domain of unknown function DUF1726
Genes: NAT10

## SMCs flexible hinge
Genes: SMC1A, SMC1B, SMC2, SMC3, SMC4, SMCHD1

## Polycomb protein, VEFS-Box
Genes: SUZ12

## Protein of unknown function UPF0568
Genes: RTRAF

## Thioredoxin
Genes: TXN, TXN2, TXNDC2, TXNDC8, TXNL1

## CRA domain
Genes: GID8, MAEA, RANBP10, RANBP9, RMND5A, RMND5B

## Vitamin D receptor
Genes: VDR

## ARF14 effector protein
Genes: ARL14EP

## CD34/Podocalyxin
Genes: CD34, PODXL, PODXL2

## Septin 3
Genes: SEPTIN3

## Profilin-3
Genes: PFN3

## Peptidase M3A/M3B
Genes: MIPEP, NLN, THOP1

## CXC chemokine receptor 3
Genes: CXCR3

## Protein of unknown function DUF3534
Genes: PARD3, PARD3B

## Domain of unknown function DUF1899
Genes: CORO1A, CORO1B, CORO1C, CORO2A, CORO2B, CORO6

## EVE domain
Genes: THYN1

## Motilin
Genes: MLN

## Malonyl-CoA ACP transacylase, ACP-binding
Genes: FASN, MCAT

## PNP/MTAP phosphorylase
Genes: MTAP, PNP

## Peptidase A22A, presenilin 2
Genes: PSEN2

## Protein of unknown function DUF3538
Genes: BAG6

